Relations of Homo sapiens PSMB3 in curated interaction databases, through Pathway Commons

PSMB3 interacts with ABCE1 (BioGRID) [PMID 25659154]; ADRM1 (BioGRID) [PMID 26344197, 27114451, 35831314]; AGR2 (BioGRID) [PMID 30575818]; AIMP2 (BioGRID) [PMID 31792442]; AKIRIN1 (IntAct/BioGRID) [PMID 28514442]; AKIRIN2 (IntAct/BioGRID) [PMID 28514442, 33961781, 34711951]; AMBRA1 (BioGRID) [PMID 25499913]; AMFR (IntAct/BioGRID) [PMID 22119785]; AP3M1 (BioGRID) [PMID 22863883]; AR (BioGRID) [PMID 32814769]; AURKA (BioGRID) [PMID 32989298]; BAG3 (BioGRID) [PMID 23824909]; BAP1 (BioGRID) [PMID 35446349]; BRD4 (BioGRID) [PMID 32416067]; CAPZA1 (BioGRID) [PMID 26344197]; CARM1 (BioGRID) [PMID 35831314]; CAST (BioGRID) [PMID 22863883]; CCDC6 (BioGRID) [PMID 35831314]; CFH (BioGRID) [PMID 34943047]; CFTR (IntAct/BioGRID) [PMID 17110338, 26618866]; CLEC16A (BioGRID) [PMID 36538041]; CPSF2 (BioGRID) [PMID 26344197]; CRACR2B (IntAct/BioGRID) [PMID 32296183]; CUL1 (IntAct/BioGRID) [PMID 21145461]; CUL4A (BioGRID) [PMID 32235678].
PSMB3 interacts with DCAF15 (BioGRID) [PMID 31452512]; DDI1 (BioGRID) [PMID 27114451]; DDI2 (BioGRID) [PMID 27114451]; DDRGK1 (BioGRID) [PMID 32807901]; DDX39B (BioGRID) [PMID 32989256]; DEPTOR (BioGRID) [PMID 35216969]; DESI1 (BioGRID) [PMID 29666234]; DSTYK (IntAct/BioGRID) [PMID 17353931]; DTX4 (BioGRID) [PMID 32937373]; DYNC1H1 (BioGRID) [PMID 35831314]; ECPAS (BioGRID) [PMID 35271311]; EHMT2 (IntAct/BioGRID) [PMID 27705803]; EIF1B (IntAct) [PMID 17353931]; EIF6 (IntAct) [PMID 17353931]; ELP6 (BioGRID) [PMID 26344197]; EPB41 (IntAct) [PMID 17353931]; EPB41L1 (BioGRID) [PMID 22863883]; FANCB (IntAct/BioGRID) [PMID 28514442]; FANCL (IntAct) [PMID 32296183]; FBXO7 (IntAct/BioGRID) [PMID 27497298, 27503909, 28514442, 33961781]; FKBP8 (BioGRID) [PMID 17573772]; FLT1 (IntAct/BioGRID) [PMID 35384245]; FN1 (IntAct/BioGRID) [PMID 19738201]; FTSJ1 (IntAct) [PMID 17353931]; FZR1 (BioGRID) [PMID 33306668].
PSMB3 interacts with GET3 (BioGRID) [PMID 26344197]; GH1 (IntAct) [PMID 17353931]; H2AX (IntAct/BioGRID) [PMID 20000738]; H3C1 (IntAct/BioGRID) [PMID 29568061]; H3C10 (IntAct/BioGRID) [PMID 29568061]; H3C11 (IntAct/BioGRID) [PMID 29568061]; H3C12 (IntAct/BioGRID) [PMID 29568061]; H3C2 (IntAct/BioGRID) [PMID 29568061]; H3C3 (IntAct/BioGRID) [PMID 29568061]; H3C4 (IntAct/BioGRID) [PMID 29568061]; H3C6 (IntAct/BioGRID) [PMID 29568061]; H3C7 (IntAct/BioGRID) [PMID 29568061]; H3C8 (IntAct/BioGRID) [PMID 29568061]; HEATR1 (BioGRID) [PMID 26344197]; HECW2 (BioGRID) [PMID 24163370]; HEXIM1 (BioGRID) [PMID 29845934]; HLA-B (IntAct) [PMID 17353931]; HPSE (IntAct/BioGRID) [PMID 30833792]; HSPA1A (BioGRID) [PMID 32687490]; HSPA1B (BioGRID) [PMID 32687490]; HSPA7 (BioGRID) [PMID 32687490]; HTRA4 (IntAct/BioGRID) [PMID 31470122]; HTT (IntAct) [PMID 32814053]; IKBKE (IntAct) [PMID 17353931]; INSIG2 (BioGRID) [PMID 19815544].
PSMB3 interacts with IQCB1 (IntAct/BioGRID) [PMID 21565611]; IQGAP1 (BioGRID) [PMID 35831314]; ISG15 (BioGRID) [PMID 34599178]; JUN (IntAct) [PMID 25609649]; KDM2A (BioGRID) [PMID 26344197]; KIF5B (BioGRID) [PMID 22863883]; KLF15 (IntAct/BioGRID) [PMID 35140242]; KLF16 (IntAct/BioGRID) [PMID 35140242]; KLF8 (IntAct/BioGRID) [PMID 35140242]; L3MBTL1 (IntAct/BioGRID) [PMID 27705803]; LARP7 (BioGRID) [PMID 29845934]; LRRK2 (IntAct/BioGRID) [PMID 31046837]; MAPK6 (BioGRID) [PMID 26972000]; MAPT (IntAct) [PMID 35063084]; MBL2 (BioGRID) [PMID 33961781]; MCC (IntAct) [PMID 17353931]; MCM2 (BioGRID) [PMID 25963833]; METTL14 (BioGRID) [PMID 36597993]; MFN2 (BioGRID) [PMID 32877691]; MPZ (IntAct/BioGRID) [PMID 21988832]; MYC (IntAct/BioGRID) [PMID 17314511, 29467282]; NAA40 (BioGRID) [PMID 33916271]; NCAPH (BioGRID) [PMID 35271311]; NCR3LG1 (BioGRID) [PMID 35271311]; NUP35 (BioGRID) [PMID 32344865].
PSMB3 interacts with OBSL1 (BioGRID) [PMID 31343991]; OSER1 (IntAct/BioGRID) [PMID 28514442, 33961781]; PAAF1 (BioGRID) [PMID 35831314]; PDZD11 (BioGRID) [PMID 35271311]; PLEKHA4 (BioGRID) [PMID 31091453]; PLK1 (BioGRID/HPRD) [PMID 11205743]; POMP (IntAct/BioGRID/HPRD) [PMID 17189198, 17948026, 25416956, 28514442, 33961781, 35271311]; PRIM1 (BioGRID) [PMID 35831314]; PRKAB1 (IntAct) [PMID 17353931]; PRKN (BioGRID) [PMID 23503661, 35256949]; PRMT2 (IntAct/BioGRID) [PMID 21988832]; PRNP (BioGRID) [PMID 36543142]; PSMA1 (IntAct/DIP/BioGRID/HPRD) [PMID 7811265, 12376572, 15887188, 17948026, 22863883, 22939629 and 10 more]; PSMA2 (IntAct/DIP/BioGRID/HPRD) [PMID 7811265, 12376572, 15887188, 17948026, 19193609, 22863883 and 10 more]; PSMA3 (IntAct/DIP/BioGRID/HPRD) [PMID 7811265, 12376572, 15887188, 17948026, 22863883, 22939629 and 8 more]; PSMA4 (IntAct/DIP/BioGRID) [PMID 22863883, 22939629, 25599644, 26344197, 27342858, 28514442 and 5 more]; PSMA5 (IntAct/DIP/BioGRID/HPRD) [PMID 7811265, 12376572, 15887188, 17948026, 22863883, 22939629 and 8 more]; PSMA6 (IntAct/DIP/BioGRID/HPRD) [PMID 7811265, 15887188, 17948026, 22863883, 22939629, 25599644 and 7 more]; PSMA7 (IntAct/DIP/BioGRID/HPRD) [PMID 7811265, 12376572, 15887188, 17948026, 22863883, 22939629 and 9 more]; PSMA8 (IntAct/BioGRID) [PMID 22939629, 26344197, 28514442, 33961781]; PSMB1 (IntAct/DIP/BioGRID/HPRD) [PMID 7811265, 12376572, 14733938, 15887188, 17506986, 17948026 and 11 more]; PSMB10 (IntAct/BioGRID/HPRD) [PMID 14733938, 15887188, 17506986, 17948026, 22939629, 26344197 and 2 more]; PSMB2 (IntAct/DIP/BioGRID/HPRD) [PMID 7811265, 12376572, 14733938, 15887188, 17506986, 17948026 and 11 more]; PSMB4 (IntAct/DIP/BioGRID/HPRD) [PMID 7811265, 12376572, 15887188, 17948026, 22863883, 22939629 and 9 more]; PSMB5 (IntAct/DIP/BioGRID/HPRD) [PMID 7811265, 12376572, 14733938, 17948026, 22863883, 22939629 and 9 more].
PSMB3 interacts with PSMB6 (IntAct/DIP/BioGRID/HPRD) [PMID 7811265, 12376572, 15887188, 17948026, 22863883, 22939629 and 8 more]; PSMB7 (IntAct/DIP/BioGRID/HPRD) [PMID 7811265, 12376572, 14733938, 15887188, 17948026, 22863883 and 12 more]; PSMB8 (BioGRID/HPRD) [PMID 7811265, 15887188, 17948026, 22939629, 26344197, 33961781 and 1 more]; PSMB9 (IntAct/BioGRID/HPRD) [PMID 7811265, 15887188, 26186194, 28514442, 30833792, 33961781]; PSMC1 (IntAct/BioGRID) [PMID 22939629, 26344197, 27342858, 28514442, 29636472, 30479383 and 3 more]; PSMC2 (IntAct/BioGRID) [PMID 22939629, 26344197, 27342858, 28514442, 29636472, 30479383 and 3 more]; PSMC3 (IntAct/BioGRID) [PMID 22939629, 26344197, 27342858, 28514442, 29636472, 30479383 and 3 more]; PSMC4 (IntAct/BioGRID) [PMID 22939629, 26344197, 27342858, 28514442, 29636472, 30479383 and 2 more]; PSMC5 (IntAct/BioGRID) [PMID 22939629, 26344197, 27342858, 28514442, 29636472, 30479383 and 3 more]; PSMC6 (IntAct/BioGRID) [PMID 22939629, 26344197, 27342858, 28514442, 29636472, 30479383 and 3 more]; PSMD1 (IntAct/BioGRID) [PMID 22939629, 26344197, 28514442, 29636472, 30479383, 33961781 and 2 more]; PSMD10 (BioGRID) [PMID 35831314]; PSMD11 (IntAct/BioGRID) [PMID 22939629, 26344197, 28514442, 29636472, 30479383, 33961781 and 2 more]; PSMD12 (IntAct/BioGRID) [PMID 22939629, 26344197, 28514442, 29636472, 30479383, 35271311 and 1 more]; PSMD13 (IntAct/BioGRID) [PMID 22939629, 26344197, 28514442, 29636472, 30479383, 33961781 and 2 more]; PSMD14 (IntAct/BioGRID) [PMID 17323924, 22939629, 26344197, 27428775, 28514442, 28821611 and 5 more]; PSMD2 (IntAct/BioGRID) [PMID 22939629, 26344197, 28514442, 29636472, 30479383, 35271311 and 1 more]; PSMD3 (IntAct/BioGRID) [PMID 22939629, 26344197, 28514442, 29636472, 30479383, 33961781 and 2 more]; PSMD4 (IntAct/BioGRID) [PMID 22939629, 26344197, 27114451, 28514442, 29636472, 30479383 and 2 more]; PSMD5 (BioGRID) [PMID 26344197, 35831314]; PSMD6 (IntAct/BioGRID) [PMID 17353931, 22939629, 26344197, 28514442, 29636472, 30479383 and 3 more]; PSMD7 (IntAct/BioGRID) [PMID 22939629, 26344197, 28514442, 29636472, 30479383, 33961781 and 1 more]; PSMD8 (IntAct/BioGRID) [PMID 22939629, 26344197, 28514442, 29636472, 30479383, 33961781 and 1 more]; PSMD9 (BioGRID) [PMID 35831314]; PSME1 (IntAct/BioGRID) [PMID 22939629, 28514442, 33961781, 35271311, 35831314].
PSMB3 interacts with PSME2 (IntAct/BioGRID) [PMID 22939629, 28514442, 33961781, 35831314]; PSME3 (IntAct/BioGRID) [PMID 22939629, 28514442, 35271311, 35831314]; PSME3IP1 (IntAct/BioGRID) [PMID 28514442, 33961781, 35271311]; PSME4 (IntAct/BioGRID) [PMID 22863883, 28514442, 33961781, 35271311]; PSMF1 (IntAct/BioGRID) [PMID 28514442, 33961781]; PSMG1 (IntAct/BioGRID) [PMID 28514442, 33961781, 35271311]; PSMG2 (IntAct/BioGRID) [PMID 26344197, 28514442, 33961781]; PSMG3 (IntAct/BioGRID) [PMID 17189198, 28514442, 33961781]; PSMG4 (IntAct/BioGRID) [PMID 28514442, 33961781]; PTPN2 (BioGRID) [PMID 28675297]; PYCR3 (BioGRID) [PMID 22863883]; RAD23A (BioGRID) [PMID 19013454]; RAD23B (BioGRID) [PMID 27114451]; RBM39 (BioGRID) [PMID 28302793]; RECQL4 (BioGRID) [PMID 29229926]; RITA1 (BioGRID) [PMID 35701858]; RMND5A (BioGRID) [PMID 29911972]; RNF181 (IntAct/BioGRID) [PMID 28514442, 33961781]; RPS27A (BioGRID) [PMID 35271311]; RPTOR (BioGRID) [PMID 25940091]; SART3 (BioGRID) [PMID 22863883]; SDCBP (IntAct/BioGRID) [PMID 32296183]; SEM1 (IntAct) [PMID 30479383]; SF3A1 (BioGRID) [PMID 22939629]; SHARPIN (BioGRID) [PMID 28775156].
PSMB3 interacts with SKP1 (IntAct/BioGRID) [PMID 27705803]; SLC16A11 (IntAct) [PMID 28666119]; SLX1A (IntAct/BioGRID) [PMID 19596235]; SLX1B (IntAct/BioGRID) [PMID 19596235]; SNRPA1 (BioGRID) [PMID 22939629]; SOX2 (BioGRID) [PMID 34732716]; SPOP (BioGRID) [PMID 32905556]; SPRTN (BioGRID) [PMID 33567341]; STRAP (BioGRID) [PMID 35831314]; SYVN1 (IntAct/BioGRID) [PMID 22119785]; TOGARAM1 (BioGRID) [PMID 35271311]; TOP2A (BioGRID) [PMID 35271311]; TP53 (BioGRID) [PMID 20080206]; TRAF2 (IntAct/BioGRID) [PMID 30561431]; TRAF6 (IntAct) [PMID 17353931]; TRIM14 (BioGRID) [PMID 29053956]; TRIM27 (IntAct/BioGRID) [PMID 25416956, 32296183]; TRIM67 (BioGRID) [PMID 36215168]; UBA2 (BioGRID) [PMID 26344197]; UBB (IntAct) [PMID 30479383]; UBE3A (BioGRID) [PMID 22645313, 29426014, 30257870]; UBE3C (BioGRID) [PMID 35271311]; UBQLN1 (BioGRID) [PMID 27114451]; UBQLN2 (BioGRID) [PMID 27114451]; UBQLN4 (BioGRID) [PMID 29666234].
PSMB3 interacts with UCHL5 (IntAct/BioGRID) [PMID 18922472, 19490896, 19615732, 26344197, 34761751, 35271311]; UNKL (BioGRID) [PMID 32460013]; USP14 (BioGRID) [PMID 30425250]; VCP (BioGRID) [PMID 35831314]; VHL (IntAct/BioGRID) [PMID 17353931]; VIRMA (BioGRID) [PMID 29507755]; YWHAZ (IntAct) [PMID 15161933]; ZNF197 (HPRD) [PMID 7811265, 12376572, 15887188, 17948026]; ZRANB1 (BioGRID) [PMID 35944360].
PSMB3 is in a complex with ADRM1 (IntAct) [PMID 14681455, 19489727, 29636472]; PSMA1 (IntAct/CORUM) [PMID 7811265, 11676531, 11812135, 14681455, 19489727, 29636472]; PSMA2 (IntAct/CORUM) [PMID 7811265, 11676531, 11812135, 14681455, 19489727, 29636472]; PSMA3 (IntAct/CORUM) [PMID 7811265, 11676531, 11812135, 14681455, 19489727, 29636472]; PSMA4 (IntAct/CORUM) [PMID 7811265, 11676531, 11812135, 14681455, 19489727, 29636472]; PSMA5 (IntAct/CORUM) [PMID 7811265, 11676531, 11812135, 14681455, 19489727, 29636472]; PSMA6 (IntAct/CORUM) [PMID 7811265, 11676531, 11812135, 14681455, 19489727, 29636472]; PSMA7 (IntAct/CORUM) [PMID 7811265, 11676531, 11812135, 14681455, 19489727, 29636472]; PSMB1 (IntAct/CORUM) [PMID 7811265, 11676531, 11812135, 14681455, 19489727, 29636472]; PSMB2 (IntAct/CORUM) [PMID 7811265, 11676531, 11812135, 14681455, 19489727, 29636472]; PSMB4 (IntAct/CORUM) [PMID 7811265, 11676531, 11812135, 14681455, 19489727, 29636472]; PSMB5 (IntAct/CORUM) [PMID 7811265, 11676531, 11812135, 14681455, 19489727, 29636472]; PSMB6 (IntAct/CORUM) [PMID 7811265, 11676531, 11812135, 14681455, 19489727, 29636472]; PSMB7 (IntAct/CORUM) [PMID 7811265, 11676531, 11812135, 14681455, 19489727, 29636472]; PSMC1 (IntAct/CORUM) [PMID 11676531, 11812135, 14681455, 19489727, 29636472]; PSMC2 (IntAct/CORUM) [PMID 11676531, 11812135, 14681455, 19489727, 29636472]; PSMC3 (IntAct/CORUM) [PMID 11676531, 11812135, 14681455, 19489727, 29636472]; PSMC4 (IntAct/CORUM) [PMID 11676531, 11812135, 14681455, 19489727, 29636472]; PSMC5 (IntAct/CORUM) [PMID 11676531, 11812135, 14681455, 19489727, 29636472]; PSMC6 (IntAct/CORUM) [PMID 11676531, 11812135, 14681455, 19489727, 29636472]; PSMD1 (IntAct/CORUM) [PMID 11676531, 14681455, 19489727, 29636472]; PSMD10 (CORUM) [PMID 11676531]; PSMD11 (IntAct/CORUM) [PMID 11676531, 14681455, 19489727, 29636472]; PSMD12 (IntAct/CORUM) [PMID 11676531, 14681455, 19489727, 29636472]; PSMD13 (IntAct/CORUM) [PMID 11676531, 11812135, 14681455, 19489727, 29636472].
PSMB3 is in a complex with PSMD14 (IntAct/CORUM) [PMID 11676531, 14681455, 19489727, 29636472]; PSMD2 (IntAct/CORUM) [PMID 11676531, 14681455, 19489727, 29636472]; PSMD3 (IntAct/CORUM) [PMID 11676531, 14681455, 19489727, 29636472]; PSMD4 (IntAct/CORUM) [PMID 11676531, 11812135, 14681455, 19489727, 29636472]; PSMD5 (CORUM) [PMID 11676531]; PSMD6 (IntAct/CORUM) [PMID 11676531, 14681455, 19489727, 29636472]; PSMD7 (IntAct/CORUM) [PMID 11676531, 14681455, 19489727, 29636472]; PSMD8 (IntAct/CORUM) [PMID 11676531, 14681455, 19489727, 29636472]; PSMD9 (CORUM) [PMID 11676531]; PSME1 (CORUM) [PMID 11676531]; PSME2 (CORUM) [PMID 11676531]; PSME3 (CORUM) [PMID 7811265]; SEM1 (IntAct) [PMID 14681455, 19489727, 29636472].